Organism: Homo sapiens
Source: singleCellBase
Tissue: Skin

Markers, PMID 33238152 (1):
CKM

Markers, PMID 29080679 (3):
- NPNT (nephronectin)
- DES (desmin)
- ITGA8 (integrin subunit alpha 8)

Markers, PMID 31010835 (1):
- DES (desmin)

Markers, PMID 31836271 (25):
- ACTA2 (actin alpha 2, smooth muscle)
- NEXN (nexilin F-actin binding protein)
- SYNPO2 (synaptopodin 2)
- CSRP1 (cysteine and glycine rich protein 1)
- FLNA (filamin A)
- TPM2 (tropomyosin 2)
- TPM1 (tropomyosin 1)
- MYH11 (myosin heavy chain 11)
- ACTA1 (actin alpha 1, skeletal muscle)
- PPP1R14A (protein phosphatase 1 regulatory inhibitor subunit 14A)
- CALD1 (caldesmon 1)
- ACTG2 (actin gamma 2, smooth muscle)
- PDLIM7 (PDZ and LIM domain 7)
- TAGLN (transgelin)
- ACTC1 (actin alpha cardiac muscle 1)
- LMOD1 (leiomodin 1)
- PCP4 (Purkinje cell protein 4)
- MYL9 (myosin light chain 9)
- SLMAP (sarcolemma associated protein)
- DES (desmin)
- MYLK (myosin light chain kinase)
- CNN1 (calponin 1)
- PLN (phospholamban)
- CKB (creatine kinase B)
- SMTN (smoothelin)

Markers, PMID 31930613 (1):
- ACTA2 (actin alpha 2, smooth muscle)

Markers, PMID 32438399 (1):
- DES (desmin)

Cell type: Muscle cells, Skin
Subtypes: Orbicularis oculi muscle; Arrector pili-smooth muscle cells; Smooth muscle cells
Papers: A Single-Cell Transcriptomic Atlas of Human Skin Aging | SFRP2/DPP4 and FMO1/LSP1 Define Major Fibroblast Populations in Human Skin | Single-Cell Lymphocyte Heterogeneity in Advanced Cutaneous T-cell Lymphoma Skin Tumors | Transcriptome landscape of myeloid cells in Human skin reveals diversity, rare populations and putative DC progenitors | Deciphering the functional heterogeneity of skin fibroblasts using single-cell RNA sequencing
